Organism: Gallus gallus
Source: Gene Ontology annotations
Aspect: molecular function
Evidence codes: IEA electronic annotation

Genes annotated directly (2):
- BEST1 (bestrophin 1): enables, IEA
- BEST4 (bestrophin 4): enables, IEA

GO term: bicarbonate channel activity
Enables the energy-independent facilitated diffusion of bicarbonate through a transmembrane aqueous pore or channel.
Identifier: GO:0160133
Synonyms: hydrogencarbonate channel activity
Parent terms: is a bicarbonate transmembrane transporter activity; is a channel activity
